Organism: Homo sapiens
Source: DisGeNET, all sources
Class: Disease or Syndrome; Congenital Abnormality

Score 0.3 or more (1):
DDB2

Score below 0.1, mostly text-mined (8):
ST13 IRF9 CRLF3 PTF1A H3P38 TP53 DDB1 E2F1

Disease: XERODERMA PIGMENTOSUM, COMPLEMENTATION GROUP E
UMLS: C1848411
